Organism: Homo sapiens
Source: DSigDB
Evidence: PubChem bioassay activity

Targets (6):
- AR (androgen receptor): Potency 38.9428 uM; Potency 48.9423 uM
- CXCL8 (C-X-C motif chemokine ligand 8): Potency 66.8242 uM
- CYP19A1 (cytochrome P450 family 19 subfamily A member 1): Potency 27.3338 uM
- ESR1 (estrogen receptor 1): Potency 1.4125 uM; Potency 1.9351 uM; Ratio Potency (uM) 12.6767 uM; ER Potency (uM) 40.8147 uM
- HSPB1 (heat shock protein family B (small) member 1): Ratio Potency (uM) 55.0082 uM
- NFE2L2 (NFE2 like bZIP transcription factor 2): Ratio Potency (uM) 35.6848 uM; Potency 66.8242 uM

Compound: endosulfan
